Organism: Homo sapiens
Source: Gene Ontology annotations
Aspect: biological process
Evidence codes: IDA direct assay; ISS sequence or structural similarity

Genes annotated directly (2):
- PTGR1 (prostaglandin reductase 1): involved in, ISS
- CYP4F3 (cytochrome P450 family 4 subfamily F member 3): involved in, IDA PMID:15364545

Further genes annotated to more specific terms (3):
ALOX15, ALOX12, ALOX15B

GO term: lipoxin A4 metabolic process
The chemical reactions and pathways involving lipoxin A4. Lipoxin A4 is a C20 hydroxy fatty acid having (5S)-, (6R)- and (15S)-hydroxy groups as well as (7E)- (9E)-, (11Z)- and (13E)-double bonds.
Identifier: GO:2001302
Synonyms: lipoxin A4 metabolism; LXA4 metabolic process; LXA4 metabolism
Parent terms: is a long-chain fatty acid metabolic process; is a unsaturated fatty acid metabolic process; is a fatty acid derivative metabolic process
Child terms with annotated genes: lipoxin A4 biosynthetic process (3)
